Gene set: INDOMETHACIN
Species: Homo sapiens
Database: Harmonizome dataset DGIdb Drug Targets 2026
Link: https://dgidb.org/results?searchType=drug&searchTerms=INDOMETHACIN
Set type: drug
Association: protein-drug associations by data aggregation and curation
Measurement: association by data aggregation

Genes (42):
LST1, SAG, ADM, CD86, LTA, ENO2, FST, SLC46A1, STAT6, AKR1C3, PTGES, TH, AFP, PTGS1, GGT1, FCGR3B, ITGB2, FGF2, PTGS2, DDIT3, TYMS, FCGR3A, BIRC5, ABCC1, ACE,
SLC2A4, TRPV1, KCNQ1, MYC, PTGDR2, KCNE1, AGTR1, TNF, BDNF, PTGER2, PPARG, CYP2C9, CYP2C19, CYP1A2, CYP2D6, NFE2L2, CYP3A4
